# PEG3 (paternally expressed 3)

Organism: Homo sapiens
Source: ChEA3 tissue library, hematopoietic
Content: genes co-expressed with the factor in samples of this tissue

Co-expressed genes (300):
RP11-843B15.3, CARS1, SLC25A19, HSPD1, ATP13A3, TSEN2P1, RP11-956A19.1, CHCHD4P5, CCNB1IP1P1, CH17-53B9.2, SUPT4H1P1, IFNK, RP11-467H10.1, SHB, ALDH9A1, RP3-437C15.1, TTC4, DNAJC10, NAA80, ITPR1, PTENP1, GCDH, ENTPD6, CHD9, AC109815.2,
RHBDF2, AC011290.5, AC023283.1, DNAJA1, RP11-101E19.8, COMMD8, RP11-193H5.2, PNP, RBAK-RBAKDN, RPS12P31, CLDN23, SERGEF, TMX1, MCM7, EYA3, C14orf119, TSLIG3A, RPSAP63, FBXL2, PRR11, ESPL1, RP11-159H22.1, MCM10, S100A7A, TMT1A,
CTB-2L9.1, PTGES3P3, RP11-361A21.3, S100G, FABP5P11, RP11-654E17.2, RPS27P5, COPZ1, FBXO42, TRIM80P, CDKL4, SAMD11, VPS8, PRPF4, POLR2D, PPRC1, AL355480.3, PAF1, COQ7, RP11-959F10.5, CYCSP29, FAM168B, LCOR, RBAK, KCNMB4,
TBR1, DNAJA1P2, ZNF569, OSBPL11, TPT1P11, WHAMM, SLC2A3P1, AC006011.4, NAA10, RPL35P4, ZNF536, FAM111B, RBMS1, RP11-58A11.2, HNRNPA1P52, LSM14B, PCDHGB4, ELOA2, NXF3, SLC25A31, RPL31P53, OR2G6, SLC44A3, CCNC, ACTG1P19,
AC090960.1, AKR1B1P8, RSBN1L, ELP1, HSPD1P2, CTC-575C13.3, RPL37P4, ETFRF1, EIF3B, DNAJA1P3, RP11-70F11.2, TLR1, ARMH2, RP11-324J13.1, FBXL20, RP5-837I24.5, DYNLT2B, CEACAMP10, EIF2S1, C1DP2, HSPD1P1, LRRFIP2, RP11-514O12.4, XPR1, AC006449.1,
AC006449.2, GGCT, ASIC1, RP11-651H2.1, NAA50, NAA20, TADA2B, AGPS, ZIM2, RP11-16F15.2, CH17-140K24.5, CENPW, SLC41A3, RP11-74B21.1, RP11-696L21.2, MRPS23, GPI, POLR1H, YBX2, GTF2A2, CDH12P1, CDH12P3, RP11-974F13, HNRNPA1P73, NDUFS4,
SLC18A3, AMN, TFAP2B, RP11-582E3.5, ACOT1, UBXN10, CRMP1, NEFL, MAB21L1, SNAP91, PHYHIPL, TRIM67, STMN2, CDK5R2, RP11-43P8.2, CHGA, CNTFR, MARCHF11, PHF21B, TH, MRPL42P6, RPL35P1, INA, TATDN2P2, BMS1P3,
NPM1P9, CTC-455F18.3, PCDHA8, SHC3, UBE2D1, TMEM144, NEFM, PRPH, FABP5P1, NSG2, FAM163B, NAA15, SYT13, IGSF9B, ELAVL4, CPLX2, TAGLN3, L1CAM, NRCAM, GRIA2, HAND2, RP11-231P20.5, HRH3, PCDHB6, MAB21L2,
HMX1, PHOX2A, BPNT2, RP11-296O14.1, RFC3, RP11-613F7.1, RP11-449H3.2, KCTD3, MAP2, TLX2, CELF3, JPH4, ANK2, RGS5, MYCN, IFNGR2, PHOX2B, CHIC2, C8orf33, VGF, ELMOD1, VIP, SLC7A14, RPA2P2, FTH1P10,
PTGES3, FAM167A, RPL34P21, SLC35F2, RPL19P1, MRPS31P2, ATP5PDP1, NMNAT2, DDC, SRRM3, MRPS10, KIF5C, PLPPR5, ALDOAP2, SMARCC1, AC008753.3, TRIM3, SAMM50, TPBGL, SEPTIN3, IFRD2, EFCAB14, FOXRED2, CTB-79E8.3, PSMA2,
BCHE, SLC67A1, PCDHB4, LA16C-360H6.2, RP11-157L3.9, RPL7P24, FABP6, MORF4L1P7, AC027124.2, TBX3, ABC13-48559800H2.2, GAP43, HDAC9, SCRT2, INSM2, TRIM60P11Y, DPYSL2, RP11-63K6.4, ST8SIA2, GNAO1, ADAMTS19, MEX3A, GULP1, MSX2, ATF4P1,
ATF4P2, SCG2, RP11-378G13.2, RP11-296P7.4, SNAP25, SLITRK6, KIF21A, DQX1, C7orf57, NACAD, RPL13AP3, TRIO, EEF1A1P34, SYNPO2, PACSIN3, RP11-267M23.7, AMOT, ADAMTS9, ZSCAN21, H2AZ2, LGR5, RP4-800M22.4, AC009336.19, TUB, FSD1
